Organism: Homo sapiens
Source: Probes & Drugs

Targets (10):
- ALDH1A1 (aldehyde dehydrogenase 1 family member A1): biochemical pActivity 5.0
- ALOX15 (arachidonate 15-lipoxygenase): biochemical pActivity 5.6
- AMPC: biochemical pActivity 4.95
- FBXO3 (F-box protein 3): biochemical pActivity 5.95
- FFP: biochemical pActivity 5.7
- HPGD (15-hydroxyprostaglandin dehydrogenase): biochemical pActivity 4.55
- HSD17B10 (hydroxysteroid 17-beta dehydrogenase 10): biochemical pActivity 5.2
- MAPK1 (mitogen-activated protein kinase 1): biochemical pActivity 6.2
- MAPT (microtubule associated protein tau): biochemical pActivity 4.68
- RORC (RAR related orphan receptor C): biochemical pActivity 4.65

Compound: WAY-331418
